BIOCARTA_MRP_PATHWAY
Mus musculus, MSigDB 2026.2.Mm, BioCarta pathways

Multi-Drug Resistance Factors

Members (6):
Abcb11, Abcb1a, Abcb1b, Abcc1, Abcc3, Gstp2
